regulation of ubiquitin-protein transferase activity
Mus musculus, Gene Ontology annotations

Any process that modulates the frequency, rate or extent of ubiquitin transferase activity.

Identifier: GO:0051438
Synonyms: regulation of ubiquitin transferase activity
Parent terms: is a regulation of transferase activity
Child terms with annotated genes: positive regulation of ubiquitin-protein transferase activity (9); negative regulation of ubiquitin-protein transferase activity (6); regulation of ubiquitin protein ligase activity (14)
Aspect: biological process
Evidence codes: ISO sequence orthology

Genes annotated directly (1):
- Fem1b (fem 1 homolog b): involved in, ISO

Further genes annotated to more specific terms (20):
Abl1, Arrdc3, Arrdc4, Bmi1, Bsn, Cdc14b, Cdc20, Cdkn2a, Dnm1l, Dtx3l, Epm2a, Fbxo5, Fzr1, Mad2l1, Mad2l2, Mastl, Pclo, Rps2, Ube2s, Usp44
